Disease: Food-protein induced enterocolitis syndrome
Species: Homo sapiens
Database: DisGeNET, all sources
UMLS: C4268599
Class: Disease or Syndrome

Score below 0.1, mostly text-mined (8):
CXCL8 CD69 CRP IL2 IL5 IL9 IL10 TNF
